mannose-ethanolamine phosphotransferase activity
Bos taurus, Gene Ontology annotations

Catalysis of the transfer of ethanolamine phosphate to a mannose residue in the GPI lipid precursor.

Identifier: GO:0051377
Synonyms: addition of ethanolamine phosphate to mannose of GPI precursor; EtN-P transferase activity
Parent terms: is a phosphotransferase activity, for other substituted phosphate groups
Aspect: molecular function
Evidence codes: IBA biological aspect of ancestor; IEA electronic annotation

Genes annotated directly (3):
- PIGG (phosphatidylinositol glycan anchor biosynthesis class G): enables, IEA
- PIGN (phosphatidylinositol glycan anchor biosynthesis class N): enables, IEA; IBA
- PIGO (phosphatidylinositol glycan anchor biosynthesis class O): enables, IEA; IBA
